TCF4
Homo sapiens, Enrichr library Transcription Factor PPIs

Set type: proteins that physically interact with the named protein or belong to its complex

Genes (57):
- ID4 (inhibitor of DNA binding 4)
- ID2 (inhibitor of DNA binding 2)
- TCF3 (transcription factor 3)
- SMAD7 (SMAD family member 7)
- EP300 (EP300 lysine acetyltransferase)
- CSNK2A1 (casein kinase 2 alpha 1)
- HBP1 (HMG-box transcription factor 1)
- PML (PML nuclear body scaffold)
- RUNX1T1 (RUNX1 partner transcriptional co-repressor 1)
- XRCC5 (X-ray repair cross complementing 5)
- CTBP1 (C-terminal binding protein 1)
- TAL2 (TAL bHLH transcription factor 2)
- LEF1 (lymphoid enhancer binding factor 1)
- GTF3C5 (general transcription factor IIIC subunit 5)
- JUN (Jun proto-oncogene, AP-1 transcription factor subunit)
- DACT2 (dishevelled binding antagonist of beta catenin 2)
- MYOD1 (myogenic differentiation 1)
- TCF12 (transcription factor 12)
- NEUROD1 (neuronal differentiation 1)
- MEN1 (menin 1)
- ERBB2 (erb-b2 receptor tyrosine kinase 2)
- MSC (musculin)
- PIAS4 (protein inhibitor of activated STAT 4)
- LGALS3 (galectin 3)
- INPP5K (inositol polyphosphate-5-phosphatase K)
- HIC1 (HIC ZBTB transcriptional repressor 1)
- SMAD2 (SMAD family member 2)
- CALM2 (calmodulin 2)
- HAND2 (heart and neural crest derivatives expressed 2)
- JUP (junction plakoglobin)
- TOP2A (DNA topoisomerase II alpha)
- USP4 (ubiquitin specific peptidase 4)
- MYF5 (myogenic factor 5)
- LYL1 (LYL1 basic helix-loop-helix family member)
- PARP1 (poly(ADP-ribose) polymerase 1)
- ID1 (inhibitor of DNA binding 1)
- RNF138 (ring finger protein 138)
- EGR1 (early growth response 1)
- ASCL1 (achaete-scute family bHLH transcription factor 1)
- CALM1 (calmodulin 1)
- UBE2I (ubiquitin conjugating enzyme E2 I)
- CALM3 (calmodulin 3)
- NR4A1 (nuclear receptor subfamily 4 group A member 1)
- TRIM33 (tripartite motif containing 33)
- CDC73 (cell division cycle 73)
- AR (androgen receptor)
- CTNNB1 (catenin beta 1)
- NLK (nemo like kinase)
- DAXX (death domain associated protein)
- WNT11 (Wnt family member 11)
- ID3 (inhibitor of DNA binding 3)
- KMT5A (lysine methyltransferase 5A)
- ASCL3 (achaete-scute family bHLH transcription factor 3)
- TAL1 (TAL bHLH transcription factor 1, erythroid differentiation factor)
- XRCC6 (X-ray repair cross complementing 6)
- DOT1L (DOT1 like histone lysine methyltransferase)
- UBC (ubiquitin C)
